Organism: Rattus norvegicus
Source: Gene Ontology annotations
Aspect: molecular function
Evidence codes: IEA electronic annotation; ISO sequence orthology; ISS sequence or structural similarity

Genes annotated directly (5):
- Kdm4b (lysine demethylase 4B): enables, IEA; ISO
- Kdm4a (lysine demethylase 4A): enables, IEA; ISO
- Kdm4c (lysine demethylase 4C): enables, IEA; ISO
- Kdm1a (lysine demethylase 1A): enables, ISO
- Kdm4d (lysine demethylase 4D): enables, IEA; ISS; ISO

GO term: histone H3K9me2/H3K9me3 demethylase activity
Catalysis of the removal of a methyl group from a tri or a dimethyl-lysine residue at position 9 of the histone H3 protein. This is a dioxygenase reaction that is dependent on Fe(II) and 2-oxoglutarate.
Identifier: GO:0140684
Synonyms: histone H3-tri/dimethyl-lysine-9 demethylase activity
Parent terms: is a 2-oxoglutarate-dependent dioxygenase activity; is a histone H3K9 demethylase activity
